Organism: Mus musculus
Source: Enrichr library KOMP2 Mouse Phenotypes 2022
Set type: genes associated with a phenotype
Resource: https://www.mousephenotype.org/

Genes (14):
Calu Laptm4b Slc25a1 Snx3 Anapc15 Cecr2 Phgdh Ino80c Bbox1 Inpp5e Scrib Pygo2 Ambra1 Ranbp1

Set: Abnormal Hindbrain Morphology (MP:0000841)
